# endosome

Organism: Homo sapiens
Source: Harmonizome dataset COMPARTMENTS Curated Protein Localization Evidence Scores
Set type: cellular component
Association: protein-cellular component associations by integrating evidence from manual literature curation
Measurement: association by literature curation

A membrane-bounded organelle to which materials ingested by endocytosis are delivered. (Gene Ontology, GO_0005768)

Genes (656):
ZFYVE27, PKN1, VPS26A, RAB21, CD74, ARRDC4, ARRDC3, RABGAP1L, KIAA0319, PARM1, FGFR4, BIRC6, C9orf72, CD68, CD63, TPCN2, ZFYVE28, HLA-DRB3, HLA-DRB1, HLA-DRB4, HLA-DRB5, PMEL, STX6, TFRC, UVRAG,
MCOLN1, NISCH, TNFAIP1, RFTN1, SGK3, HLA-DPB1, PML, AP3D1, TYRP1, RAP2B, RAP2A, ALS2, MARCHF1, MARCHF3, MARCHF8, SQSTM1, MICALL1, SNX8, SNX4, MITD1, RET, VAMP3, VAMP8, JMJD7-PLA2G4B, SNAP25,
LDLRAP1, SNX3, SNX2, SNX1, SNX6, SNX5, VPS18, LDLRAD4, VPS37C, VPS37B, VPS37A, ANXA1, ANXA2, M6PR, VPS36, VPS39, ZFYVE16, CLN3, RAB7A, SNX17, VPS37D, HTR4, VCAM1, MLC1, VAC14,
LAMP5, LAMP2, LAMP1, PIK3R4, TICAM2, GRAP2, HLA-DMA, SYTL4, PTPN1, SNX16, SNX13, SNX12, ABCA2, CLVS2, MAP2K2, MAP2K1, SNF8, GOLIM4, SPPL2B, HLA-DPA1, CLCN3, MRC1, DENND6A, RASSF9, ABCA7,
STEAP2, SNX11, SNX10, SNX18, PRDX3, RHOB, FLT1, ECPAS, DGKH, FLOT1, FLOT2, EPHB1, STEAP3, PIKFYVE, RPS6KC1, TMEM9, SLC9A6, SLC9A7, SLC9A9, CFTR, TOM1, SLC11A2, CCR5, SORL1, EXPH5,
STARD3, PACSIN2, TLR3, RABEPK, PTP4A1, PTP4A2, GRB2, WASHC1, HLA-DRA, PRSS16, SCYL2, S1PR1, CDK2, PRKCI, PRKCZ, RABEP1, AP5M1, ARL8B, ARL8A, AP1G2, RAB35, RAB31, TMEM192, ADRB1, AP1AR,
TMEM106B, TPT1, VPS16, KIF13A, HPS6, USP8, AP1G1, SCAMP1, CLVS1, LAMTOR4, LAMTOR5, LAMTOR1, LAMTOR2, LAMTOR3, KDR, VPS33B, VPS33A, TNIK, SCAMP5, SCAMP2, USP6, VPS11, CYTIP, ANKRD27, VIPAS39,
CD1D, CD1E, CD1B, CD1C, CD1A, DNER, RAB9A, IFITM3, ATP11B, TSG101, CD164, NCF4, UNC13D, BACE1, BACE2, RAB10, RAB13, RAB14, ATG9A, EHD4, EHD3, EHD2, EHD1, ATP11A, ZFYVE9,
SLC26A7, RILP, UBAP1, RAB11A, FIG4, RAB11B, SNX27, PIK3C3, ARF6, RAB11FIP3, RAB11FIP2, RAB11FIP4, CLIP3, ATP9A, VPS4B, HTT, AP5S1, EGFR, CDH1, SLC6A4, TOM1L1, WIPI1, OSBPL1A, RNF11, NDRG1,
SRC, ERBB2, WASHC2C, WDR44, PHETA1, ITM2B, NDFIP2, CCDC6, RAB27B, VPS25, SPAST, UNC93B1, HLA-DQA1, PLEKHF2, PCSK9, VPS52, CAV1, JMJD7, PCM1, KIF16B, RIN3, APPL2, RAPGEF1, RAPGEF2, GPC1,
PHETA2, RFFL, APPL1, RAB27A, CALCRL, OCA2, STARD3NL, PTPN23, GRB14, TPCN1, PLD1, LDLR, RAP1A, ZFYVE21, SLA2, TF, EPHA3, FYCO1, MGRN1, APP, WASHC4, TRAK1, RAB22A, PRF1, AVL9,
LEPROT, HLA-DOB, HLA-DOA, CTSE, ATP6V0A2, TBC1D14, CXCR4, USP10, ITGB1, OCRL, AHRR, ACKR1, GGA1, RUBCN, TMEM165, SLC29A3, STAMBP, MAPK1, MAPK3, TMBIM1, WDFY1, TRIM27, ACKR3, RAB5A, RAB8A,
IGF2R, HLA-DQB1, RAB8B, HLA-DQB3, CHMP1A, CHMP7, CRHR1, RBSN, RAB5B, GPER1, RUFY1, TMEM59, VTI1B, VPS28, VPS53, ATP7A, ATP7B, HFE, MTM1, PLA2G4B, CTNS, OPTN, DIAPH2, CBLIF, EEA1,
PMEPA1, ARFGEF2, ANKFY1, LMTK2, CD4, REP15, ADRB2, RAB17, RAB12, CD207, IL15, RAP2C, FCGR1BP, MICALL2, IRAK1, IRAK2, CNTNAP2, IRAK4, PLIN3, CD14, TNK2, FCGR1A, IKBKE, LRRK2, ABCB6,
NF2, LY96, HGS, WASH4P, PI4KB, KIDINS220, WASHC2A, CD320, BET1L, HLA-B, HLA-A, HLA-G, TLR9, TLR8, TLR4, TLR7, HLA-F, PI4K2A, MTMR4, SYT3, ADRA2C, STS, AVPR1A, AVPR1B, KCNQ1,
BDKRB2, LNPEP, RAB38, RAB32, TMEM163, CHMP4A, MAGI2, RPS27A, CHMP4B, MVB12A, MVB12B, TAB2, TAB3, RAB4B, GPR161, OR2A4, CRKL, VPS45, FPR1, SORT1, NTRK1, RUSC1, LHCGR, TAB1, ATP6V0E2,
ATP6V0E1, RNF13, CRHBP, CTSS, IRF7, LRAT, CYB561A3, CD79A, MMGT1, FYN, CLIP1, RAB11FIP5, UBA52, HSPD1, CTSK, MAL, CTSL, RAB15, CTSB, AMN, ACE, MYO1B, MAP3K7, ATP6V0A1, YKT6,
PRLR, CLCN4, INS, ATP6V0D1, ATP6V0D2, AVPR2, ECE1, CLCN5, VOPP1, VPS29, MYD88, EPHA4, JAK2, ANXA6, ANXA8, TBK1, TM9SF2, NGFR, ACAP2, APOA1, ZP3, INSR, ZP2, TCN2, B2M,
KCTD7, FRS2, VPS35, ATP6V0A4, ZNRF1, TRAF6, CUBN, CLCN6, SYNDIG1, CHID1, TCIRG1, SLC11A1, HLA-C, ANXA8L1, ATP6V1E1, HLA-E, APOC3, APOC2, RNF32, NBR1, SLC30A4, SLC30A3, UBC, SLC30A2, WLS,
ATP6V0B, APOE, NOX1, APOA2, TICAM1, CD8B, LLGL1, APOA4, ATP6V0C, UBB, VAMP4, VAMP7, WASH6P, NGF, DCSTAMP, APOB, SLA, RAB11FIP1, UBE2D2, RHOV, RABEP2, TRAF3, SH3GL3, TRIM3, SH3GL1,
STEAP1, ABCA5, OSBPL11, MTMR2, UBE2D3, CHMP6, PTP4A3, EPS15, PIP4P2, PIP4P1, GGA2, GGA3, SUN2, NPC1, NSG2, SLC48A1, GALNTL5, CHMP5, STX12, STMN2, CHMP3, SPG21, ARC, BST2, NDFIP1,
DTNBP1, RASGEF1B, ARHGAP44, GOLPH3, HLA-DMB, GRIPAP1, CPTP, ANKRD13D, ANKRD13A, FKBP15, SYT5, ANKRD13B, INPP5B, MMD, CHMP4C, ACAP1, CHMP2A, SNX33, PLEKHF1, SDF4, ARHGAP32, RAB23, TNF, VTA1, ZNRF2,
FGD5, FGD2, STAM2, SLC39A4, EPHA8, STX7, FOLR1, CDKN1B, VMA22, TRAK2, AMOTL2, HLA-DQA2, OSBPL9, SNX32, MARCHF2, RAB5C, ATP8A2, HSD17B6, SNX7, PRAF2, SNX30, ELAPOR1, OCIAD1, OCIAD2, PLEKHB2,
VTI1A, RAB1A, VAMP5, SNX9, ABCG1, KIFC1, VPS4A, NRP1, SNX25, GAPVD1, STAM, DENND6B, SNX20, CD300LG, CCDC154, MYO1D, CHMP2B, NTRK2, DIO3, RAB4A, UTS2R, SIAH2, SLC31A1, SIAH1, SLC31A2,
DDIT3, RNF128, ARSA, MAP1LC3A, LRP2, TGFB2, NIPA2, GCGR, NIPA1, DERL2, DERL1, BLOC1S6, KCNJ11, ZDHHC2, MS4A2, PANK1, HLA-DQB2, ATP1A2, STEAP4, ATP1A1, SLC2A4, SPPL2A, BLOC1S2, WASHC5, TTPA,
EQTN, ARPC2, LGMN, ASTN2, VPS41, STX8, RND2, GNPNAT1, NMNAT2, SLC40A1, SH3TC2, NUMB, GJA1, TMEM184A, GRIP1, LMTK1, TJAP1, SAMD9L, ST8SIA2, SFTPC, MIB2, TGFBR1, SLC34A1, ACP3, FZD5,
LRP6, ASTN1, CST3, AQP2, HRG, KCNK1
